Phenotype: Pancreatic fibrosis
Species: Homo sapiens
Database: Human Phenotype Ontology gene annotations
Identifier: HP:0100732
Parent terms: is a Abnormal pancreas morphology

Genes with this phenotype in their diseases (23):
- SLC37A4 (solute carrier family 37 member 4): glycogen storage disease Ib (OMIM:232220, 1/1)
- TCTN2 (tectonic family member 2): Meckel syndrome (ORPHA:564, occasional)
- PTRH2 (peptidyl-tRNA hydrolase 2): neurologic, endocrine, and pancreatic disease, multisystem, infantile-onset 1 (OMIM:616263, 1/2)
- TMEM231 (transmembrane protein 231): Meckel syndrome (ORPHA:564, occasional)
- RPGRIP1 (RPGR interacting protein 1): Meckel syndrome (ORPHA:564, occasional)
- TXNDC15 (thioredoxin domain containing 15): Meckel syndrome (ORPHA:564, occasional)
- NEK1 (NIMA related kinase 1): short-rib thoracic dysplasia 6 with or without polydactyly (OMIM:263520, occasional)
- CSPP1 (centrosome and spindle pole associated protein 1): Meckel syndrome (ORPHA:564, occasional)
- DYNC2I1 (dynein 2 intermediate chain 1): short-rib thoracic dysplasia 8 with or without polydactyly (OMIM:615503)
- TCTN1 (tectonic family member 1): Meckel syndrome (ORPHA:564, occasional)
- CEP290 (centrosomal protein 290): Meckel syndrome (ORPHA:564, occasional)
- TCTN3 (tectonic family member 3): Meckel syndrome (ORPHA:564, occasional)
- B9D1 (B9 domain containing 1): Meckel syndrome (ORPHA:564, occasional)
- TMEM237 (transmembrane protein 237): Meckel syndrome (ORPHA:564, occasional)
- MKS1 (MKS transition zone complex subunit 1): Meckel syndrome (ORPHA:564, occasional)
- NEK8 (NIMA related kinase 8): Renal-hepatic-pancreatic dysplasia (ORPHA:294415, frequent)
- TMEM107 (transmembrane protein 107): Meckel syndrome (ORPHA:564, occasional)
- CC2D2A (coiled-coil and C2 domain containing 2A): Meckel syndrome (ORPHA:564, occasional)
- TMEM216 (transmembrane protein 216): Meckel syndrome (ORPHA:564, occasional)
- RPGRIP1L (RPGRIP1 like): Meckel syndrome (ORPHA:564, occasional)
- B9D2 (B9 domain containing 2): Meckel syndrome (ORPHA:564, occasional)
- NPHP3 (nephrocystin 3): Renal-hepatic-pancreatic dysplasia (ORPHA:294415, frequent); Renal-Hepatic-Pancreatic Dysplasia 1 (OMIM:208540)
- TMEM67 (transmembrane protein 67): Meckel syndrome (ORPHA:564, occasional)
